Organism: Danio rerio
Source: Gene Ontology annotations
Aspect: biological process
Evidence codes: IBA biological aspect of ancestor; IEA electronic annotation

Genes annotated directly (1):
- ddo (D-aspartate oxidase): involved in, IEA; IBA

GO term: D-amino acid catabolic process
The chemical reactions and pathways resulting in the breakdown of D-amino acids, the D-enantiomers of amino acids.
Identifier: GO:0019478
Synonyms: D-amino acid breakdown; D-amino acid catabolism; D-amino acid degradation
Parent terms: is a amino acid catabolic process; is a non-proteinogenic amino acid catabolic process
